Transcription factor: SPEN (spen family transcriptional repressor)
Species: Homo sapiens
Database: ChEA3 tissue library, liver
Content: genes co-expressed with the factor in samples of this tissue

Co-expressed genes (300):
ZNF609, EP300, MED13L, KMT2C, KMT2D, CREBBP, KMT2A, SETD2, KANSL1, YLPM1, ARID1B, KAT6B, SZT2, ARID2, MECP2, SRCAP, BCL2, ARID1A, ALMS1, REV3L, BPTF, FAM241A, ATP9B, MIPOL1, ZNF445,
VPS13B, FRK, NIPBL, ASH1L, RPAP2, TET3, SFT2D2, NEDD4, TBC1D8B, RNF213, POLE, ODF2L, SIN3A, NF1, VPS13D, KPNA5, KAT6A, TAF1, NOPCHAP1, NUP214, BAZ2A, PEAK1, ZNF562, ANKRD17, PHC3,
CYB5R5, ASTN2, ZNF736, EHMT1, WDPCP, SMG1, TNRC6B, ASXL2, HECTD4, TMEM212, WNK1, PRDM2, RP11-188C12.2, NSD1, RBM28, PSMD10P1, MDM4, FSIP2, FRYL, GATAD2B, ZNF587B, MED13, MARF1, ORC4, ZNF407,
STARD9, TMEM45A, CYSLTR1, CFLAR, ASB3, TRRAP, RP11-124L9.2, NUP153, HERC1, AGO3, ZNF264, SMG1P4, RP11-497H16.5, RUNX1, INTU, ZFC3H1, VPS13C, HLA-DQA1, PCNT, RFX7, UBR4, GPATCH2L, USP49, PARP15, ZNF236,
RREB1, ERC1, HNRNPA1P14, GSG1, KIAA1328, SHISA9, MORC4, TET2, CFAP54, LRBA, FTO, RP11-153M7.3, ZNF37BP, HTN1, NUTM2B, SPG11, BIRC6, BOD1L1, FAM193A, SON, TNRC18P1, ZNF621, RP11-274B21.1, SULT1B1, NBPF9,
PDZD2, SP1, BLOC1S6, HTT, TCF20, PRR12, ITPR1, ZNF519, UBR5, POU2F1, CLASP2, ZNF814, MYCBP2, ADAMTSL3, ZNF142, ARHGAP35, NR2C2, MACF1, MRTFB, TMEM182, ATXN3, HIVEP1, MLLT10, ZNF8, PRR14L,
LHX4, TRPS1, AC012513.4, ZNF107, SPDYE16, CHD2, ZBTB37, TLE3, ZNF587, IRX5, MDC1, KNOP1P2, ZNF808, AGO2, CIITA, RNF169, ATXN7, CNOT1, INO80, MDN1, PKD1P6, RAPGEF6, POLR2A, ANKHD1-EIF4EBP3, OPHN1,
SETD5, NCOA6, SHPRH, MTMR3, FOXK1, USP34, PROB1, EP400, LRCH3, LCOR, VAV3, RPRD2, NPIPB4, SPATA31G1, CCDC171, RERE, ANKRD36, DIDO1, C4orf36, ZC3H11D, ZZEF1, GOLGB1, NBPF19, MGA, SMG1P1,
LATS1, HUWE1, TBC1D9, ANKHD1, ZSCAN30, LA16C-431H6.6, HERC2, VPS53, AKAP13, AL023806.1, SYNJ1, ELAPOR1, RPS6KA5, ZFYVE26, NCOA3, CELSR1, USP37, NUFIP2, GRAMD4P8, LLNLR-304A6.2, KMT2E, AFF1, MTCL2, UBN2, BRWD1,
INO80D, DYRK1A, XRCC2, DIP2B, BICRAL, FAM228B, ANKRD36C, MSI2, RC3H1, CCDC125, AC010240.2, ATXN2, NOTCH2, SMAD2, SLC24A1, DDHD1, PCF11, SPDYE3, RICTOR, POLR2J3, SMG1P3, PEX26, RP11-1023L17.1, ZNF417, NSD3,
CHD6, ZNF460, CELSR2, LCLAT1, HMGN1P36, HIVEP3, PPP1R12B, SUPT6H, SRGAP1, SETD1B, PRRC2B, MYB, CASZ1, DCAF1, HELB, REL, KDM3B, SRRM2, WDFY3, NUP98, BRWD3, TIAM1, ZKSCAN8, GIGYF2, NIBAN3,
HIVEP2, HERC2P8, SMCR8, HERC2P5, RGPD8, RAB11FIP1P1, GRAMD4P3, PRRC2C, ABI2, TNRC18, SLC12A6, CBX5, PRP4K, FAM13B, KB-1562D12.2, OMG, ZNF37A, CSPG4P12, LPP, LDHAL6CP, SIPA1L3, KDM2A, GNRHR2, CCDC144BP, MAVS
